Organism: Danio rerio
Source: Alliance of Genome Resources disease annotations
Evidence codes: IEA electronic annotation

Associated genes (2):
- elovl4b (ELOVL fatty acid elongase 4b): implicated via orthology, IEA based on ELOVL4 (Hsa)
- elovl4a (ELOVL fatty acid elongase 4a): implicated via orthology, IEA based on ELOVL4 (Hsa)

Disease: Stargardt disease 3
A stargardt disease that is characterized by macular pigmentary changes and yellow flecks and macular retinal pigment epithelium defects and has material basis in heterozygous mutation in the ELOVL4 gene on chromosome 6q14.
Identifier: DOID:0061238
Synonyms: Macular dystrophy, autosomal dominant, chromosome 6-linked,; Macular dystrophy with flecks, type 3; Stargardt-Like Macular Dystrophy, Autosomal Dominant; STGD3
Parent terms: is a Stargardt disease
